Disease: immunodeficiency 93
Species: Xenopus tropicalis
Database: Alliance of Genome Resources disease annotations
Description: A primary immunodeficiency disease that is characterized by onset of recurrent viral and bacterial infections, particularly with encapsulated bacteria, and hypertrophic cardiomyopathy in the first months or years of life and that has material basis in homozygous or compound heterozygous mutation in the FNIP1 gene on chromosome 5q31.
Identifier: DOID:0061063
Synonyms: IMD93; immunodeficiency 93 and hypertrophic cardiomyopathy
Parent terms: is a autosomal recessive disease; is a hypertrophic cardiomyopathy; is a primary immunodeficiency disease
Evidence codes: IEA electronic annotation

Associated genes (1):
- fnip1 (folliculin interacting protein 1): implicated via orthology, IEA based on FNIP1 (Hsa)
